Organism: Mus musculus
Source: Gene Ontology annotations
Aspect: biological process
Evidence codes: ISO sequence orthology

Genes annotated directly (1):
- Cabp1 (calcium binding protein 1): involved in, ISO

Further genes annotated to more specific terms (1):
- Gjd3 (gap junction protein, delta 3)

GO term: negative regulation of cell communication by electrical coupling
Any process that decreases the frequency, rate or extent of cell communication via electrical coupling. Cell communication via electrical coupling is the process that mediates signaling interactions between one cell and another cell by transfer of current between their adjacent cytoplasms via intercellular protein channels.
Identifier: GO:0010651
Parent terms: is a negative regulation of cell communication; is a regulation of cell communication by electrical coupling
Regulates: negatively regulates cell communication by electrical coupling
Child terms with annotated genes: negative regulation of cell communication by electrical coupling involved in cardiac conduction (1)
